Organism: Homo sapiens
Source: ChEA3 tissue library, colon
Content: genes co-expressed with the factor in samples of this tissue

Co-expressed genes (300):
CTD-2554C21.2, ZNF382, CCDC30, FGF13, CYP46A1, GALR1, CFAP221, KIF6, KLRD1, CYP27C1, UNC80, ZNF471, SSTR2, HNRNPA1P54, HTN1, CCDC122, RP11-169L17.3, CYB5R5, KIR3DX1, CFAP69, CFAP251, WHAMMP2, PKD1L2, MAGI2, CCDC144A,
ZNF333, MTRFR, MCF2L2, INTU, SLFN12L, FAM228B, AC008072.1, ZNF568, WTIP, SLC7A14, TTC7B, ADAM32, TOGARAM2, CCDC38, POTEC, RILPL1, ERVW-1, TMEM213, TMPRSS11B, ZNF527, CACNA1A, OPRM1, KYNU, SCRG1, AP002962.1,
EFCAB6, EPPIN, LDHAL6CP, NANOG, KCNA7, PLEKHD1, KCNB1, CLN5, FBXO15, WHAMMP3, DRC8, TRAPPC3L, ZNF445, ZNF542P, ASPA, KCNV1, SPTLC3, CACNB4, TCTN1, ST8SIA5, A2ML1, FAM241A, RP5-1000K24.2, SPATA6L, CCDC169,
RGSL1, TIGD1, OR7D2, GTF2IP7, KCNMB3, ZC3H11D, DENND2C, SLC1A6, STK33, ZNF225, RHD, TPH2, KIAA2012, HYDIN, ZNF480, AP003068.18, NXNL2, OLA1P3, CFAP107, ZNF667, ZNF626, IQCF3, ZNF99, GRM6, GADL1,
LCLAT1, HRH4, TRIM73, SLC19A4P, ZSCAN30, CFAP74, UNC13C, CTCFL, SLC4A8, C8orf34, AL023806.1, GPR137C, SEC14L6, POU5F2, C2orf81, CYP4F8, SLC4A5, ZNF383, RDH16, AKR1B15, EFCAB3, SHISA9, ZNF780A, C2orf92, NPFFR1,
FAM227A, FBXW12, CTB-167G5.6, ANKLE1, SAG, YWHAQP5, PINLYP, TCF23, DYNAP, CSMD3, PGBD4, TMC2, ZNF891, RP11-74M13.4, ZNF583, AGBL1, DMC1, SLC22A25, ARHGAP28, ABCA9, CEP126, FAM47E, FBXO48, SULT1C5P, HTRA4,
PLA2G2C, MYLK3, MPPED2, PDE11A, ATP5F1AP10, RPS4XP5, TNFRSF9, ZNF37A, SCD5, RFTN2, SUCLG2P4, SRD5A1, ZNF470, APOL4, PCDHA4, TCAF2, SLITRK5, CIMIP5, PPP5D1P, ZDHHC15, ZNF562, FRRS1L, TERB1, RP1-34L19.1, TPTE,
TNR, ADGRD2, ZNF726, PARP15, NTRK3, ANKRD20A19P, TECRL, RP11-44F14.1, RP11-484L7.2, NEGR1, PGBD2, CA5B, ZFP42, ZNF37BP, ZBTB8B, PPIAL4G, XKR5, SCAND2P, TRMT9B, RP11-307A17.2, ZNF850, SLC35E3, SFXN2, MGAT4C, ZYG11A,
PRDM5, MTO1, ZNF419, ANKRD20A3P, SLC16A10, PAAF1, ZNF26, PRDM14, ZNF829, GCSAML, RP11-354K4.1, PLEKHA5, FRK, DELEC1, GLB1L3, PATE4, TTC34, TPTE2P2, CFL1P1, CNGB1, USP8, RPS6KA5, RPH3A, ZFP14, KLF8,
AP006285.1, AP006285.2, GTF2IP11, CCDC144BP, CYP1A2, RP11-624J6.2, CHST12, LRRC2, NFX1, ZNF774, HYAL4, L2HGDH, EFCAB12, ACBD7, BEND2, CEP89, SV2C, CDH18, RP11-483G21.3, CFAP92, AC008132.13, INO80C, TMEM192, RP11-362F19.2, ZNF670-ZNF695,
BSND, ARL10, TP63, SLC36A2, MAS1, ZKSCAN3, WDPCP, GRM1, TEX9, MORN3, RIPPLY3, FAM186A, ZNF285, RP11-574M7.1, AP4S1, ADCY2, SCART1, PLA2G4D, FAM74A4, L3MBTL4, ANKRD18B, ZNF426, CEACAM22P, CCDC125, CNDP1,
APELA, FAM221A, ZNHIT3, OPA3, NME7, ADAMTS16, MLANA, CA6, RNF115, ATXN3, FTO, BEND6, SV2B, PLEKHA1, CPAMD8, RPAP2, CCL16, TPRXL, TMEM78, OR11A1, CASP14, NOS1, TMEM116, BEST3, ZNF493

Transcription factor: ZFP82 (ZFP82 zinc finger protein)
